# GOBP_NEGATIVE_REGULATION_OF_RECEPTOR_SIGNALING_PATHWAY_VIA_JAK_STAT

Organism: Homo sapiens
Source: MSigDB 2026.2.Hs, GO biological process

negative regulation of receptor signaling pathway via JAK-STAT

Members (27):
- ADIPOR1 (adiponectin receptor 1)
- BCL3 (BCL3 transcription coactivator)
- CAV1 (caveolin 1)
- CISH (cytokine inducible SH2 containing protein)
- GBP7 (guanylate binding protein 7)
- HGS (hepatocyte growth factor-regulated tyrosine kinase substrate)
- HMGA2 (high mobility group AT-hook 2)
- IL2RG (interleukin 2 receptor subunit gamma)
- IL7 (interleukin 7)
- IL7R (interleukin 7 receptor)
- LEPROT (leptin receptor overlapping transcript)
- MIR146A (microRNA 146a)
- MIR9-1 (microRNA 9-1)
- NF2 (NF2, moesin-ezrin-radixin like (MERLIN) tumor suppressor)
- PARP14 (poly(ADP-ribose) polymerase family member 14)
- PIAS1 (protein inhibitor of activated STAT 1)
- PIAS2 (protein inhibitor of activated STAT 2)
- PIAS3 (protein inhibitor of activated STAT 3)
- PIAS4 (protein inhibitor of activated STAT 4)
- PIBF1 (progesterone immunomodulatory binding factor 1)
- PTPN2 (protein tyrosine phosphatase non-receptor type 2)
- PTPRC (protein tyrosine phosphatase receptor type C)
- SH2B3 (SH2B adaptor protein 3)
- SOCS1 (suppressor of cytokine signaling 1)
- SOCS2 (suppressor of cytokine signaling 2)
- SOCS3 (suppressor of cytokine signaling 3)
- VHL (von Hippel-Lindau tumor suppressor)

Exact source: GO:0046426
